Gene list: Top 500 down genes for SARS-CoV-2 infection in Rhesus macaques at Group 2 dose in PBMCs at 10 DPI from GSE156701
Species: Homo sapiens
Database: Enrichr library COVID-19 Related Gene Sets 2021
Study: GSE156701
Set type: gene sets from coronavirus studies: infection signatures, host interactors and screen hits
Resource: https://maayanlab.cloud/covid19/

Genes (470):
ABCC10, ABLIM2, ACAP3, ACVR1B, ADAM19, ADIPOR2, ADNP, ADORA3, AFF3, AGAP2, AIG1, ALG10B, ALYREF, AMMECR1L, AMPD2, ANGPTL1, ANKRD23, ANKRD34A, AP1S1, APBA1, APC2, APH1A, APP, ARHGAP27, ARHGAP39,
ARHGDIA, ARHGEF18, ARHGEF6, ARL8A, ASB13, ATP2A3, ATP6V1C1, ATP8B1, ATRIP, ATXN2, ATXN2L, B4GALT1, BACH2, BBS1, BCL9L, BMP4, BMPR2, BNIPL, BRD2, BRD9, BTG2, BTK, C1QC, C1QTNF1, C2CD3,
CABLES1, CAMK1D, CAMSAP2, CAMTA2, CANT1, CASP2, CBFA2T3, CCDC106, CD40LG, CD79A, CHTF8, CIITA, CIZ1, CKLF, CLASRP, CLCN6, CLIC5, CLPTM1, CMTM1, CNN2, CNNM2, CNP, CNR2, COG2, CPEB3,
CRIP3, CRTC1, CRTC2, CRTC3, CSTF2T, CTDSP1, CXCR5, CXXC5, CYB5R5, CYP20A1, CYP2D6, CYTH4, DACT1, DAZAP1, DENND4A, DGAT2, DGKG, DLGAP1, DOT1L, DPH1, DSE, DST, DTX1, DUSP14, DVL2,
DYRK1B, ECE1, EFR3B, EHMT2, EIF3L, EIF4ENIF1, ELOVL1, ELOVL4, EML3, ENTPD4, EPM2A, EPN1, ERCC3, ERF, ERI1, EVC2, FAM120C, FAM168A, FAM222B, FAM227B, FAM43A, FAM53B, FANCC, FANCG, FASN,
FBXL20, FBXO2, FBXO31, FBXO46, FBXW11, FOXD1, FRMD7, FURIN, GANC, GATAD1, GATAD2B, GDI1, GIGYF1, GKAP1, GNB2, GNE, GNL3L, GOLGA6L9, GPBP1L1, GPC2, GPHN, GPR135, GPR15, GRAMD4, GRAP,
GRB7, GRIK5, GRIN2C, HAUS3, HDAC9, HEATR3, HIC2, HIPK3, HMGA1, HOMER3, HPCAL4, HSPA8, IFT74, IL1RAP, IL27RA, IL33R, IL4R, ING1, INO80E, INPPL1, INVS, IQSEC1, IRF2BPL, IRF4, ITFG2,
JAK3, JPH3, KAT6A, KAZN, KBTBD8, KCNA3, KCNH3, KCTD5, KDM2A, KDM2B, KDM4B, KDM4C, KIAA0753, KLC2, KLF16, KLF2, LDB1, LENG8, LFNG, LIPE, LNPEP, LOXHD1, LRBA, LRRC47, LRRC56,
LSR, MACF1, MAN2A1, MAP1S, MAP3K9, MAPK8IP3, MARCKSL1, MARK2, MARK4, MAST2, MAST4, MAVS, MDN1, MED26, MEF2D, MFHAS1, MKNK2, MMS22L, MN1, MORN4, MPRIP, MRPL49, MSL2, MTA1, MTAP,
MTCH1, MTCL2, MTFR1L, MTMR9, MYSM1, NACC1, NCKAP1L, NCOR2, NDE1, NEK4, NFATC2IP, NFKB2, NFKBID, NIPA2, NISCH, NOG, NOP9, NOTUM, NR4A1, NR4A2, NSMF, NTNG2, NUAK2, NUP85, OLIG2,
OSBP, OSGEPL1, PACS1, PAICS, PALD1, PARD6A, PATZ1, PCDHGA10, PCDHGA8, PCDHGA9, PDE7A, PDZD4, PEX12, PEX14, PIK3R2, PIK3R6, PIP5K1C, PITPNM1, PLD1, PLEC, PLEKHG3, PLN, PLXNA3, PNN, POLM,
POMGNT1, POU2F2, PPARA, PPP1R10, PPP1R12B, PPP1R37, PPP1R9B, PPP6R1, PRKCE, PRMT7, PRPF39, PRR22, PRR3, PRRC2A, PTCD1, PTDSS1, PTPN13, PYGO2, RAB11FIP3, RAB35, RAB5C, RABEP2, RALGDS, RAPGEF1, RAPH1,
RARA, RASA1, RASGRP1, RBBP4, RBM23, RBM4, RCCD1, RDH13, REPS1, RFX1, RHBDF1, RHOBTB2, RHOF, RIN3, RNF41, RPRD2, RPS6KA4, RTN4R, RUSC2, SACS, SAMD4B, SAP25, SBK1, SCAMP2, SCAMP4,
SEC31B, SEMA4B, SEMA5B, SENP3, SERHL2, SF3B4, SFI1, SH2B1, SH3BP5L, SH3GL1, SHISA8, SIK1, SIPA1L3, SLC10A7, SLC25A22, SLC25A25, SLC25A29, SLC35E1, SLC4A2, SLC5A3, SLC5A6, SLC7A6, SLC9A1, SMAD3, SMARCB1,
SMG1, SNAPC3, SNRNP70, SNX20, SOBP, SOCS1, SPIB, SPPL2B, SREBF2, SRF, SRRM2, STARD10, STX17, SUCLG2, SUFU, SYNE2, TAB1, TAF1C, TAF4B, TAF5L, TAGLN, TAOK2, TAS1R3, TBC1D14, TBCK,
TCF20, TCF3, TCL1A, TEAD2, TERF2, TESK1, TFEB, TGFB1, TGFB3, TGFBRAP1, TGIF1, TGIF2, TLE3, TLR3, TMCC1, TMEM106A, TMEM127, TMEM25, TNFRSF13C, TNFRSF6B, TNPO2, TOB2, TOMM34, TOR1B, TP53RK,
TP53TG5, TPPP, TRAK1, TREML2, TRIM11, TRIM26, TRIM6-TRIM34, TRIM65, TRIM68, TRMT61A, TRRAP, TSC22D3, TTC24, TTC9C, TULP3, TXLNB, U2AF2, UBAP2L, UBE3B, UBE3D, UHRF2, UNK, USP42, VASP, WNK3,
WNT10A, WSCD1, XKRX, XRCC1, XRRA1, YWHAH, ZBTB20, ZBTB33, ZBTB4, ZBTB42, ZC3H3, ZDHHC8, ZFP3, ZFX, ZMIZ2, ZNF124, ZNF175, ZNF213, ZNF221, ZNF284, ZNF324, ZNF335, ZNF34, ZNF358, ZNF395,
ZNF418, ZNF484, ZNF512B, ZNF577, ZNF610, ZNF619, ZNF674, ZNF69, ZNF697, ZNF700, ZNF707, ZNF711, ZNF717, ZNF721, ZNF764, ZNF823, ZNF84, ZNF865, ZSCAN12, ZSWIM4
